# autophagy of peroxisome (GO:0030242)

Organism: Saccharomyces cerevisiae
Source: YeastEnrichr library GO Biological Process 2018
Set type: genes annotated to a Gene Ontology biological process

Genes (23):
- ATG11 (autophagy protein ATG11)
- ATG14 (Atg14p)
- ATG17 (protein kinase regulatory subunit ATG17)
- ATG18 (phosphoinositide binding protein ATG18)
- ATG2 (Atg2p)
- ATG27 (Atg27p)
- ATG36 (Atg36p)
- BCK1 (mitogen-activated protein kinase kinase kinase BCK1)
- COG2 (Golgi transport complex subunit COG2)
- COG3 (Golgi transport complex subunit COG3)
- COG4 (Golgi transport complex subunit COG4)
- HRR25 (serine/threonine protein kinase HRR25)
- MID2 (Mid2p)
- MKK1 (mitogen-activated protein kinase kinase MKK1)
- MKK2 (putative mitogen-activated protein kinase kinase MKK2)
- PKC1 (protein kinase C)
- SLG1 (Slg1p)
- SLT2 (mitogen-activated serine/threonine-protein kinase SLT2)
- TRS85 (Trs85p)
- VPS15 (ubiquitin-binding serine/threonine protein kinase VPS15)
- VPS30 (beclin 1)
- VPS34 (phosphatidylinositol 3-kinase VPS34)
- WSC3 (Wsc3p)
